microRNA set: Osteoporosis
Species: Homo sapiens
Database: miEAA, HMDD precursor

microRNAs (26):
- hsa-let-7g
- hsa-mir-133a-1
- hsa-mir-133a-2
- hsa-mir-137
- hsa-mir-139
- hsa-mir-140
- hsa-mir-144
- hsa-mir-148a
- hsa-mir-150
- hsa-mir-181a-2
- hsa-mir-205
- hsa-mir-21
- hsa-mir-210
- hsa-mir-216a
- hsa-mir-23b
- hsa-mir-27a
- hsa-mir-320a
- hsa-mir-342
- hsa-mir-34b
- hsa-mir-34c
- hsa-mir-422a
- hsa-mir-451a
- hsa-mir-483
- hsa-mir-637
- hsa-mir-874
- hsa-mir-98
